# TMF1 (TATA element modulatory factor 1)

Organism: Homo sapiens
Source: ChEA3 tissue library, colon
Content: genes co-expressed with the factor in samples of this tissue

Co-expressed genes (300):
STXBP5, SYNJ2BP, GOLGA4, ROCK1, CCDC186, TAOK1, ARHGAP42, SLC30A5, NRIP1, GCC2, CH17-472G23.4, CCPG1, CREB1, HAPSTR1, LCOR, TULP4, PARG, TRIP11, GOLM2, DMXL1, CASP8AP2, PDXDC1, PGGT1B, ZNF845, ZNF462,
EEA1, IBTK, IFT70B, KIAA0232, PTPRK, ATP11B, MIA3, LMO7, CHD9, ERBIN, FKBP4P1, BRWD3, INO80D, EIF2AK3, BEND7, MAP3K2, DICER1, ARFGEF1, BIRC6, DMXL2, CTC-527H23.1, TUT7, ARHGAP21, CERS6, SIAH1,
NCOR1, DNAJC13, BOD1L1, STRN, CSNK1A1, NIPBL, TRIP12, ASH1L, PARGP1, BRI3BP, NSD3, CASK, ROCK2, NBPF1, DNAJC3, ZNF518A, ARFGEF2, ARHGAP5, CEP350, SMG1P6, SMC5, KIF27, DYRK2, RIC1, CTTNBP2NL,
GAN, AF131215.1, AGGF1, ZNF33A, SCAMP1, PANK3, UBR2, RP11-526A4.1, UFL1, ZNF322, YTHDF3, NBPF12, NCOA2, BAZ2B, LDHAL6B, FNDC3A, BLTP1, LMBRD2, ZBTB38, BMS1P2, RP11-146B14.1, GS1-114I9.3, PHF3, DIAPH2, RAD50,
BMS1P4, SEC22B, SCAF11, AKAP9, KTN1, OR7E13P, FUT4, PDPK1, RP11-1396O13.1, UBE3A, UTP14C, SPDYE1, MAN2A1, HERC1, RBMY2TP, ARK2N, AKAP13, RC3H1, PBRM1, UHRF2P1, LTN1, MOB1A, FAM91A1, MED28P3, RP11-1277A3.2,
MORC3, CD2AP, SETX, ENPP7P10, SETD2, OR2C3, CDC40, HMBOX1, PDXDC2P, SLC35F5, SPTBN1, GOLGB1, ZNF460, TAF1, UBE2Q2P2, SACK1B, LY75-CD302, RP11-458D21.5, ATP2B1, TMED11P, ZNF137P, NT5DC1, KAT6B, AC098826.5, XRN1,
CTD-2331H12.8, ZNF718, ANO5, NPM1P26, GJA9, RP3-472M2.2, MFAP3, EEIG2, CRYBG3, BLTP3B, FNBP1L, LCORL, AFF4, RALGAPA1, SMURF1, BMS1P17, RBMY2EP, ZNF761, ANKRD12, MED13, RP11-572F4.1, SMURF2P1, RP11-50E11.2, TRIM17, ANOS2P,
LDHAL6FP, TASOR, ZBED6, RB1CC1, VPS13C, ZNF883, CTC-250P20.2, RP11-206L10.8, MGAT2, PDZD8, TTC3, LRRC8B, RSBN1, AP000350.6, RP11-453E17.3, BIVM-ERCC5, PDPK2P, USF3, RP4-533D7.3, ABCB1, RP11-113C12.4, ZNF550, SEC16B, SOS2, RPS6KA3,
FCHO2, RAB3GAP2, EDEM3, ZNF608, KPNA6, ZMYM4, OR14A2, SPDYE5, SLC25A24, ATOSA, SLK, RAPGEF2, RAB22A, ENPP7P4, PPFIA1, KDM5A, RPL13P6, AFTPH, GUCY1A2, BMS1P7, C3orf38, TBL1XR1, ECPAS, PRR14L, MRPS6P2,
AFDN, HMGN2P35, ZFP90, ANKRD20A4P, BRD10, MGAM2, RP11-98L12.2, SMIM31, BMP2K, HMGB1P21, FDPSP7, KMT2C, PTP4A1P6, RP11-611O2.3, TMEM260, ZNF701, SPRED1, SCAF8, WAPL, N4BP2, RP11-553K23.2, ITSN2, CCND2, CCSER2, TM9SF3,
ARHGEF12, OR5BK1P, BP-21264C1.1, PSD3, CR848007.2, SHLD2, KDM4A, USP16, CTD-2547E10.6, CEACAM20, USP3, NIPA2P1, SEC24A, CH17-478G19.2, STRIP1, MAPK6, AC007272.3, AC010547.9, ARAP2, AF011889.5, GFPT1, C1QTNF3-AMACR, RNASE4, FER1L6, VPS13D,
PRSS51, RAB3GAP1, MRPL35P3, EPB41L5, RP11-100G15.12, DOCK1, MAP4K3, TAS2R12P, APC, WDFY3, CCDC150P1, RP11-1280N14.3, NFATC3, AC007283.4, SPTLC1P1, OR52H2P, GPR79P, ZNF587B, ZNF644, BMS1P3, OR2A1, ADAM20, TMED7, AC007875.2, AC009120.3
